H3K27me3_CD4+ CD25int CD127+ Tmem Primary Cells
Homo sapiens, Harmonizome dataset Roadmap Epigenomics Histone Modification Site Profiles

Set type: histone modification site profile
Association: gene-histone modification site profile associations by modification of histone near gene in cell or tissue
Measurement: histone DNA-binding by ChIP-seq

Genes (547):
ACTL6B, ADAMTS1, ADAMTS9, ADAP2, ADCY4, ADCY6, ADD2, ADGRA2, ADGRD2, ADORA1, AHCY, AKR7L, ALKAL1, ALOX15, ALPL, ALX3, AMOTL2, ANGPT1, ANK1, ANKRD36BP2, ANKS1B, ANXA3, AP3B2, APOE, AQP9,
ARFGEF3, ARHGAP40, ARHGAP8, ARHGEF11, ARHGEF37, ARL5C, ARPIN, ARPIN-AP3S2, ARSJ, ASB4, ASS1, ATOH1, ATP1B2, ATP2B2, ATP2C2, ATRNL1, B3GNT5, B4GALNT2, BCAM, BDKRB1, BEND6, BMAL2, BMP6, C14orf39, C1orf87,
C1QTNF2, C2CD4A, C3orf36, C3orf70, C6orf141, C7orf57, C9orf50, CABCOCO1, CACNA1G, CACNA2D1, CACNB4, CADPS2, CALB1, CALCB, CAP2, CAPN13, CASC15, CASKIN1, CASZ1, CBS, CCDC169, CCDC169-SOHLH2, CCDC85A, CCN2, CCR10,
CD209, CD34, CD86, CD8A, CDA, CDC14B, CDH13, CDH6, CELF4, CELSR3, CFAP107, CFAP299, CFAP65, CFAP97D1, CGREF1, CH25H, CHRD, CHST1, CHST13, CHST4, CHST6, CIMIP2C, CLDN1, CLDN7, CLMB,
CLMP, CLXN, CNTFR, COCH, COL11A1, COL25A1, COL4A3, COL4A4, COL4A5, COL4A6, COL6A5, COL9A2, COL9A3, COLCA1, CPED1, CPNE4, CPNE9, CPZ, CRACDL, CREB3L1, CSMD3, CTNNA3, CTSV, CUX2, CYP27A1,
CYP39A1, CYP4F11, CYP4F8, CYYR1, DACH1, DBX2, DDN, DES, DGAT2, DGKG, DGKI, DIPK1B, DIPK1C, DKK1, DLL4, DLX4, DMRT1, DNAH8, DOC2A, DOCK6, DOK6, DPF3, DPYSL3, DRAXIN, DUOX1,
DUSP15, DUSP26, DYNLT5, EFNB3, EGFL6, EGLN3, EHD2, ELMOD1, ELOVL7, ENPP5, ENPP6, ERG, ESYT3, ETNPPL, ETV7, FAM110C, FAM124A, FAM131C, FAM162B, FAM171A2, FAM171B, FAM20A, FAXC, FBLIM1, FBLN2,
FBXO17, FGF17, FHAD1, FKBP9, FLJ16779, FNDC1, FOXJ1, FPR2, FRMD4B, FSTL4, FZD2, GABRB1, GADL1, GAL, GALNT9, GAS2L3, GAS6, GDF15, GFPT2, GJB3, GLIS3, GNA14, GNAO1-AS1, GNG11, GPR101,
GPR6, GPR62, GPRC5A, GPRC5B, GPRIN2, GPX8, GRB7, GRHL3, GRIN2B, GRIN3B, GSDME, GUCY1A1, GUCY1B1, HAAO, HAPLN2, HCRTR1, HDGFL3, HECW2, HEY2, HHIPL1, HIF3A, HJV, HMCN1, HOXA2, HOXA5,
HOXD12, HR, HS3ST1, HTR1E, IGF2-AS, IGLL1, IL17REL, IL23R, IL6, INSM2, IQGAP3, IQSEC2, IRAK3, ITGA8, ITIH2, IVL, JAG1, JPH2, KANK4, KCNA4, KCNA7, KCNC2, KCNG4, KCNH6, KCNJ5,
KCNK12, KCNK17, KCNN3, KCNQ1DN, KCTD3, KDELR3, KIAA1217, KIF7, KISS1R, KLK13, KLRK1, KRT222, KRT28, KRT7, KRTAP3-3, LAD1, LAG3, LBX2, LCN10, LHX3, LHX9, LINC00272, LINC00475, LINC02872, LINGO3,
LIPG, LIPJ, LMOD1, LOC100126784, LOC100287846, LOC100288974, LOC100507389, LOC284950, LOC339529, LOC643923, LOC644145, LOC646903, LOC729911, LOC729950, LRP2, LRRC32, LRRC37A5P, LRRC8E, LRTM2, LY6H, LYPD6B, MAD2L2, MAK, MALL, MARK1,
MARVELD3, MCAM, MCC, MCIDAS, MCOLN3, MDFI, MEGF11, MEIOC, MESP2, METTL21C, MFSD2B, MGAT3, MIR100HG, MIR124-3, MIR1253, MIR152, MIR184, MIR34C, MIR3621, MIR375, MIR4497, MIR4740, MIR548AA2, MIR663A, MLNR,
MNS1, MRAP2, MRAS, MRGPRF, MT1E, MT3, MTARC1, MTSS1, MYBPC2, MYH14, MYO1E, MYOF, MYRF, NAALAD2, NAV1, NEFH, NEFM, NEURL1, NEUROG2, NHLH2, NID1, NID2, NKAIN2, NKAPL, NKX1-2,
NKX2-4, NLGN1, NMBR, NMNAT2, NPB, NPPB, NPPC, NPR1, NPY2R, NR5A2, NRG2, NT5E, OBSL1, OLFM2, OLFML2B, OR10V2P, OR14C36, OR1A1, OR2AG1, OR2W1, OR5AU1, OR6C74, OSMR, OTOP3, OXR1,
P2RY2, P2RY6, P4HA3, PACSIN1, PADI2, PAQR9, PAWR, PCDH10, PCDH17, PCDHB18P, PCDHB3, PCDHB8, PCDHGA8, PCDHGB1, PCDHGC4, PCOLCE2, PCSK1, PDE1C, PDGFRA, PDLIM1, PDLIM4, PDZD2, PEAR1, PFN2, PHOX2B,
PLA2G7, PLAC9, PLD5, PLLP, PLPP3, PLXDC2, PNMA2, PODN, POM121L2, POMC, PPP1R14A, PPP1R1B, PPP1R3C, PPP1R42, PRDM12, PRECSIT, PRKCG, PRKG2, PRLR, PRR18, PRRX1, PRTG, PSD2, PTGIS, PTGR1,
PTGS1, PTPRO, PTPRZ1, RAMP1, RASL11B, RBPJL, RCAN2, RESP18, RFX4, RGMA, RHBDF1, RHCG, RHOBTB3, RIPPLY2, RND3, RNF175, ROBO2, RRAD, RTN1, RUNDC3A, RXRG, SAA4, SAMD14, SCN4B, SCN8A,
SCRT2, SDK2, SELENOV, SEZ6L2, SFTPC, SGK1, SH3BGRL2, SH3PXD2B, SHE, SHROOM1, SIGLEC17P, SLC15A3, SLC22A16, SLC22A17, SLC25A27, SLC26A8, SLC27A2, SLC2A4, SLC35F1, SLC35G2, SLC6A11, SLC6A5, SLC7A10, SLIT2, SLPI,
SMAD1, SMIM10, SMO, SMTNL2, SNORD114-23, SNX22, SOWAHA, SOX17, SOX7, SP9, SPARC, SPATA9, SPATS1, SPIB, SPRY1, SPRY4, SPTSSB, SSTR5, ST6GALNAC2, STAC2, SVOP, SYBU, SYCP2L, SYN2, SYNC,
SYT2, TANC1, TDRD10, TEKT3, TF, TFAP2C, TGFB1I1, THBS2, THBS4, TLCD3B, TMC5, TMEFF1, TMEM100, TMEM121B, TMEM132A, TMEM176B, TMEM215, TMEM54, TMT1B, TP73, TRIM9, TRPV4, TTBK1, TTLL7, TUBA8,
TYMSOS, ULBP1, USH1G, VANGL2, VWA5B1, VWA5B2, WFDC10A, WFDC2, WNT2, WNT7B, WWTR1-AS1, YBX3P1, ZEB2-AS1, ZFR2, ZIC1, ZNF232, ZNF385B, ZNF503-AS1, ZNF629, ZNF660, ZSCAN9, ZYG11A
